Organism: Pseudomonas aeruginosa PAO1
Source: Gene Ontology annotations
Aspect: biological process
Evidence codes: IDA direct assay; IMP mutant phenotype

Genes annotated directly (6):
- PA1267 (hypothetical protein): involved in, IMP PMID:27145750
- PA1259 (hypothetical protein): involved in, IMP PMID:27145750
- PA1254 (dihydrodipicolinate synthetase): involved in, IDA PMID:22833679
- PA1266 (oxidoreductase): involved in, IMP PMID:27145750
- PA1252 (bifunctional Delta(1)-pyrroline-2-carboxylate/Delta(1)-piperideine-2-carboxylate reductase): involved in, IDA PMID:27145750
- PA1253 (semialdehyde dehydrogenase): involved in, IDA PMID:22833679

GO term: trans-4-hydroxy-L-proline catabolic process
The chemical reactions and pathways resulting in the breakdown of trans-4-hydroxy-L-proline.
Identifier: GO:0019470
Synonyms: 4-hydroxyproline breakdown; 4-hydroxyproline catabolism; 4-hydroxyproline degradation
Parent terms: is a amino acid catabolic process; is a modified amino acid catabolic process; is a non-proteinogenic amino acid catabolic process
